Organism: Homo sapiens
Source: Enrichr library Rare Diseases AutoRIF Gene Lists
Set type: genes associated with a disease
Resource: https://amp.pharm.mssm.edu/geneshot/

Genes (30):
- ASCL2 (achaete-scute family bHLH transcription factor 2)
- CD1D (CD1d molecule)
- CD4 (CD4 molecule)
- CD5 (CD5 molecule)
- CDC42 (cell division cycle 42)
- CDKN1C (cyclin dependent kinase inhibitor 1C)
- CNTF (ciliary neurotrophic factor)
- EED (embryonic ectoderm development)
- EZH1 (enhancer of zeste 1 polycomb repressive complex 2 subunit)
- EZH2 (enhancer of zeste 2 polycomb repressive complex 2 subunit)
- FAS (Fas cell surface death receptor)
- GRM5 (glutamate metabotropic receptor 5)
- HP (haptoglobin)
- IGF2 (insulin like growth factor 2)
- IGFBP3 (insulin like growth factor binding protein 3)
- IL10 (interleukin 10)
- KCNQ1 (potassium voltage-gated channel subfamily Q member 1)
- KY (kyphoscoliosis peptidase)
- NF1 (neurofibromin 1)
- NSD1 (nuclear receptor binding SET domain protein 1)
- PEG3 (paternally expressed 3)
- SETD2 (SET domain containing 2, histone lysine methyltransferase)
- SNRPN (small nuclear ribonucleoprotein polypeptide N)
- SUZ12 (SUZ12 polycomb repressive complex 2 subunit)
- TLR3 (toll like receptor 3)
- TLR7 (toll like receptor 7)
- TLR8 (toll like receptor 8)
- TLR9 (toll like receptor 9)
- TWIST2 (twist family bHLH transcription factor 2)
- WASL (WASP like actin nucleation promoting factor)

Gene list: Weaver like syndrome
